microRNA set: GO0030247 polysaccharide binding
Species: Homo sapiens
Database: miEAA, miRWalk GO mature

microRNAs (10):
- hsa-let-7b-5p
- hsa-miR-155-5p
- hsa-miR-191-5p
- hsa-miR-192-5p
- hsa-miR-215-5p
- hsa-miR-26b-5p
- hsa-miR-335-5p
- hsa-miR-455-3p
- hsa-miR-484
- hsa-miR-9-5p
